# vasculogenesis involved in coronary vascular morphogenesis (GO:0060979)

Organism: Rattus norvegicus
Source: miEAA, GO Annotations indirect mature

microRNAs (2):
- rno-miR-34a-5p
- rno-miR-34a-3p
